GO term: AV node cell to bundle of His cell signaling
Species: Rattus norvegicus
Database: Gene Ontology annotations
Description: Any process that mediates the transfer of information from an AV node cardiac muscle cell to a bundle of His cardiomyocyte.
Identifier: GO:0086027
Synonyms: atrioventricular node to bundle of His cell signaling; AV node cell to bundle of His cell signalling
Parent terms: is a AV node cell to bundle of His cell communication
Child terms with annotated genes: AV node cell action potential (7)
Aspect: biological process
Evidence codes: ISS sequence or structural similarity

Genes annotated directly (1):
- Cacna1g (calcium voltage-gated channel subunit alpha1 G): involved in, ISS

Further genes annotated to more specific terms (6):
Cacna1c Cacnb2 Scn10a Scn4b Scn5a Trpm4
